GO term: pancreatic D cell differentiation
Species: Gallus gallus
Database: Gene Ontology annotations
Description: The process in which relatively unspecialized cells acquire specialized structural and functional features that characterize a pancreatic delta cell. A delta cell is a cell of the pancreas that produces somatostatin.
Identifier: GO:0003311
Synonyms: pancreatic delta cell differentiation
Parent terms: is a intestinal type D enteroendocrine cell differentiation; part of endocrine pancreas development
Aspect: biological process
Evidence codes: IEA electronic annotation

Genes annotated directly (1):
- RFX6 (regulatory factor X6): involved in, IEA
